Relations of Homo sapiens PTX4 in curated interaction databases, through Pathway Commons

PTX4 interacts with LRRC1 (BioGRID) [PMID 33961781]; NPTXR (BioGRID) [PMID 33961781].